Organism: Homo sapiens
Source: ChEA3 tissue library, colon
Content: genes co-expressed with the factor in samples of this tissue

Co-expressed genes (300):
DOCK2 PRKCB PTPRC P2RY8 CD48 AKNA DOCK8 CD53 FYB1 BTK HCLS1 ARHGDIB LCP1 LAPTM5 ARHGAP30 FCMR SASH3 SEMA4D WIPF1 EVI2B RASSF5 ITGAL EVI2A VAV1 PARVG
PIK3R5 PLCB2 CD37 MOB3A TRAF3IP3 MYO1G INPP5D CERKL ARHGEF6 ARHGAP25 GPSM3 CD40LG APBB1IP TRBC2 FAM78A PIK3CD CCR7 CLEC2D EVL TRAT1 BIN2 WAS RASAL3 ITGB7 CDC42SE1
HVCN1 CORO1A RCSD1 FMNL1 IPCEF1 RASGRP2 JAK3 PTPN6 SLAMF6 TRAC LCK LAT2 RIPOR2 TBC1D10C TRBC1 RUNX3 ACAP1 ARHGAP45 LSP1 GPR171 THEMIS2 BTLA NCKAP1L PPM1M ARHGAP9
HLA-DOB LY86 SSH2 IL16 IL2RB UCP2 PSTPIP1 FGD3 TRBV7-9 BTN3A1 CYTH4 LTB SLA SP110 KCNAB2 PREX1 RAC2 NLRC3 CELF2 CD6 CYBB GIMAP7 SEPTIN1 STK10 TMC8
ARHGEF1 S1PR4 VSIR FGR RIN3 NLRP1 NCF1B DEF6 IL10RA MAP4K1 NCF1C ADCY7 TRAV12-1 TRAV21 C11orf21 HLA-E ETS1 CARD11 TCF7 HCK C16orf54 RASSF2 RGS19 P2RY13 FCRL3
ITGB2 STAT5A ADAM8 LILRA1 LINGO3 LYN TRAV8-4 PLXNC1 TRAV14DV4 TAGAP TRBV4-1 SIPA1 IGHD ARRB2 RGS18 CX3CR1 RNF166 ICAM3 LRRK2 FCRL1 SELL FGD2 ITGAM DAPP1 JAML
BCL11B SEPTIN6 GAB3 TRAV8-1 CSK ITGAX RASGRP1 TRBV6-6 TLR8 CFP BTN3A3 SP140 PTK2B HRH2 CD79B NCF2 TNFRSF1B CD3D LIMD2 GIMAP4 PDE7A ST8SIA4 SPI1 ALOX5 FCER2
OSCAR CD2 TSPAN32 POU2F2 TLR6 ARHGAP4 RGS14 MYO1F DENND4B CBFA2T3 TMEM71 CD300A RP11-564A8.8 CCR2 SAMHD1 MSL3 TRGV10 ABCD2 ARMH1 LILRB2 DPEP2 LPXN LAT HLA-A HLA-C
PTPRCAP DOK2 CLEC7A CD300LB SUSD3 SNX20 TRAV5 PIK3IP1 TRGC1 NFAM1 CARMIL2 TTC24 MRTFA LILRB1 RAB37 RP11-1094M14.8 GZMM SIGLEC9 LRRC25 CCR9 STAP1 FCRLA TESPA1 RASGRP4 PILRA
CLEC12A ATG16L2 ZNF671 CLEC4A SELPLG TREML2 PIK3AP1 SIGLEC5 SAP25 LCP2 GMFG TRGC2 ADORA2A ITGA4 STAT5B IRF5 ADGRG5 FUT7 CXorf65 CD180 NME8 GPR18 MAL GRAP2 CYLD
CD4 PTAFR PRAM1 CD8A DOK3 CD72 TRAV12-2 CSF2RB LILRB3 LILRA2 ADGRE5 KLRB1 ARAP1 PTCRA CD28 GIMAP1-GIMAP5 LRCH4 LST1 CRIP3 IGSF6 NCF1 CD3E ANKRD13D ABTB1 NOD2
IL7R RHOH CD1D FCRL2 YPEL3 TRBV10-3 SIGLEC14 RP11-75L1.2 RHOG C19orf38 CXCR5 SIRPB1 HLA-B PLEKHO2 SRGN SLC46A2 MNDA IL6R CCR6 TRAV6 TRBV24-1 GLT1D1 TRBV21-1 TRBV6-1 GIMAP2

Transcription factor: IKZF1 (IKAROS family zinc finger 1)
